posterior lateral line neuromast hair cell development
Gallus gallus, Gene Ontology annotations

The process whose specific outcome is the progression of a posterior lateral line neuromast hair cell over time, from its formation to the mature structure. A neuromast hair cell is a hair cell that acts as a sensory receptor of the neuromast; it is morphologically polarized as a result of the relative position of the single kinocilium and the clusters of stereocilia on its apical surface. Cell development does not include the steps involved in committing a cell to a specific fate.

Identifier: GO:0035677
Parent terms: is a neuromast hair cell development; part of posterior lateral line neuromast hair cell differentiation
Aspect: biological process
Evidence codes: IBA biological aspect of ancestor; IEA electronic annotation

Genes annotated directly (1):
- TMEM132E (transmembrane protein 132E): involved in, IBA; IEA
